Drug targets in DrugBank (Homo sapiens), drug, status and target genes

Saccharin (status not stated): CA12, CA9, CA3, CA2, CA1
Salicylic acid (approved): CA12, CA4, CA6, AKR1C1, CA2, PTGS2, PTGS1, CA1
Zonisamide (approved): CA12, CA6, MAOA, CA9, SCN3A, CA14, SCN9A, CA4, SCN1A, CACNA1H, CA3, CACNA1I, CA7, SCN4A, CA5B, CA5A, CA8, SCN3B, SCN1B, CACNA1G, CA13, CA11, CA10, SCN2A, SCN11A, GABRA1, SCN4B, SCN2B, MAOB, SCN5A, CA2, CA1
indane-5-sulfonamide (experimental): CA12, CA14, CA2, CA1
p-Coumaric acid (experimental): CA12, CA4, CA6, PTGR1, CA9, CA14, CA2, CA1
p-Toluenesulfonamide (status not stated): CA12, CA6, CA9, CA2
N-(4-chlorobenzyl)-N-methylbenzene-1,4-disulfonamide (experimental): CA13
Triethylenetetramine (approved): CA14
p-Aminophenol (experimental): CA14
(17beta)-17-(cyanomethyl)-2-methoxyestra-1(10),2,4-trien-3-yl sulfamate (experimental): CA2
(4-sulfamoyl-phenyl)-thiocarbamic acid O-(2-thiophen-3-yl-ethyl) ester (experimental): CA2
(4aS,4bR,10bS,12aS)-12a-methyl-1,3-dioxo-2-(pyridin-3-ylmethyl)-1,2,3,4,4a,4b,5,6,10b,11,12,12a-dodecahydronaphtho[2,1-f]isoquinolin-8-yl sulfamate (experimental): CA2
(4s-Trans)-4-(Methylamino)-5,6-Dihydro-6-Methyl-4h-Thieno(2,3-B)Thiopyran-2-Sulfonamide-7,7-Dioxide (experimental): CA2
(R)-N-(3-Indol-1-Yl-2-Methyl-Propyl)-4-Sulfamoyl-Benzamide (experimental): CA2
(S)-Indapamide (experimental): CA2
(S)-N-(3-Indol-1-Yl-2-Methyl-Propyl)-4-Sulfamoyl-Benzamide (experimental): CA2
1,2,4-Triazole (experimental): CA2
1-Methyl-3-Oxo-1,3-Dihydro-Benzo[C]Isothiazole-5-Sulfonic Acid Amide (experimental): CA2
1-N-(4-SULFAMOYLPHENYL-ETHYL)-2,4,6-TRIMETHYLPYRIDINIUM (experimental): CA2
2,6-Difluorobenzenesulfonamide (experimental): CA2
2-(1,3-thiazol-4-yl)-1H-benzimidazole-5-sulfonamide (experimental): CA2
2-(cycloheptylmethyl)-1,1-dioxido-1-benzothiophen-6-yl sulfamate (experimental): CA2
2-(hydrazinocarbonyl)-3-phenyl-1H-indole-5-sulfonamide (experimental): CA2
2-chloro-5-[(1S)-1-hydroxy-3-oxo-2H-isoindol-1-yl]benzenesulfonamide (experimental): CA2
3,5-Difluorobenzenesulfonamide (experimental): CA2
3-Mercuri-4-Aminobenzenesulfonamide (experimental): CA2
3-Nitro-4-(2-Oxo-Pyrrolidin-1-Yl)-Benzenesulfonamide (experimental): CA2
3-[4-(AMINOSULFONYL)PHENYL]PROPANOIC ACID (experimental): CA2, CA1
4-(Aminosulfonyl)-N-[(2,3,4-Trifluorophenyl)Methyl]-Benzamide (experimental): CA2
4-(Aminosulfonyl)-N-[(2,4,6-Trifluorophenyl)Methyl]-Benzamide (experimental): CA2
4-(Aminosulfonyl)-N-[(2,4-Difluorophenyl)Methyl]-Benzamide (experimental): CA2
4-(Aminosulfonyl)-N-[(2,5-Difluorophenyl)Methyl]-Benzamide (experimental): CA2
4-(Aminosulfonyl)-N-[(3,4,5-Trifluorophenyl)Methyl]-Benzamide (experimental): CA2
4-(Aminosulfonyl)-N-[(4-Fluorophenyl)Methyl]-Benzamide (experimental): CA2
4-({[(4-METHYLPIPERAZIN-1-YL)AMINO]CARBONOTHIOYL}AMINO)BENZENESULFONAMIDE (experimental): CA2
4-Flourobenzenesulfonamide (experimental): CA2
4-Nitrophenyl Phosphate (experimental): CA2, CA1, ACP1, DUSP23
4-Sulfonamide-[1-(4-Aminobutane)]Benzamide (experimental): CA2
4-Sulfonamide-[4-(Thiomethylaminobutane)]Benzamide (experimental): CA2
4-[(3-BROMO-4-O-SULFAMOYLBENZYL)(4-CYANOPHENYL)AMINO]-4H-[1,2,4]-TRIAZOLE (experimental): CA2
